TG(22:0/20:4(8Z,11Z,14Z,17Z)/18:1(11Z))
Homo sapiens, Harmonizome dataset HMDB Metabolites of Enzymes

Link: http://www.hmdb.ca/metabolites/HMDB46885
Set type: metabolite
Association: protein-metabolite associations by manual literature curation
Measurement: association by literature curation

Genes (34):
APOA1, APOA4, APOA5, APOB, APOC3, APOE, CD36, CEL, CES1, CETP, CPT1A, CPT1B, CPT2, DGAT1, DGAT2, LIPA, LIPC, LIPE, LIPF, LIPG, LPL, MGLL, MOGAT1, MOGAT2, MOGAT3,
MTTP, P4HB, PLB1, PNLIP, PNLIPRP1, PNLIPRP2, PNPLA3, PNPLA4, SLC27A1
